UM-UC-3
Homo sapiens, Harmonizome dataset Klijn et al., Nat. Biotechnol., 2015 Cell Line Gene Expression Profiles

Set type: cell line
Association: gene-cell line associations by differential expression of gene across cell lines
Measurement: gene expression by RNA-seq

High expression (705):
ADISSP, PTTG1, KIF20A, RGS20, UBE2C, NEDD4, DELE1, TUBA1C, EEF1AKMT2, KIF4A, SGO2, ABL1, RACGAP1, FLJ42351, KIF4B, CCNB2, HMMR, RNF111, KIF23, SHB, ZWILCH, ABR, SNRPB, CDC25C, CAPS2,
LRFN4, ELK3, FAM89B, LOC100507033, LOC100130219, NSFL1C, DEPDC1, TSPAN17, ANGPTL4, LOC145694, MORF4L2, ZNRD2-DT, CEP164, CFAP418, ESF1, RUVBL2, ORAI1, TRAF3, YBX3P1, BNIP3, SPRYD7, NCAPD2, MMP19, CDCA3, CKAP2,
BCAP29, KPNA3, HAUS6, PLEKHA8P1, RNF26, REEP4, ALKBH8, NT5E, ERLIN1, TNFRSF11A, MRPS28, RPL4, DUS3L, MAPKAP1, CA12, STAG1, SLC25A37, TTK, IFT74, POLR3F, FMNL3, ARMCX6, DLGAP5, CDC20, AAAS,
MAT2A, SPA17, LOC729162, ERCC6L, MCRS1, ZSCAN5A, LOC100630918, ITPRIP, BOP1, BRD8, RNY5, CTDNEP1, AAGAB, SPEF1, PIF1, UBE2S, MKKS, XTBD1, EIF5A, SAMD1, PRDM10-DT, NDUFS8, MIR3610, GLIPR1, PTK2,
CALM3, CSKMT, CCDC124, STK35, RIN2, LCTL, RAB31, ERC1, NEIL2, TCEAL1, B9D2, PBK, KIF24, SNORD50B, HSP90AA4P, MAP2K1, LOC100130172, KCNJ5-AS1, ZC3H12B, KLHL9, SNPH, CPNE2, LILRB3, ANP32A, GLIPR1L1,
IRAK1, WDFY2, LINC00630, DNTTIP1, STEAP3, GTF2IRD1P1, SNX1, GTF2A2, VTI1B, FANCG, RPS6KA4, DPP8, RABGEF1, WNT10B, SNORD18B, DNAJC24, DDRGK1, LOC286437, QTGAL, ZNF180, PAQR5, NDUFB6, CLPB, EMP3, PRPF40B,
ANXA2, XRN2, MIS18BP1, FOXM1, ZNF584, SPRYD3, GJC1, TROAP, WNT5B, DNAJB5, SGSM2, ELP5, IK, CKAP5, PDZD4, POGLUT3, TNNT1, ZSCAN5B, LRRC8C, ARR3, SNX21, TMSB10, BCL7B, DOCK7, GGN,
TARBP2, SMS, TTC7B, CDCP1, CENPA, TCTN3, DIS3L, SNORD14E, AK4, RNF215, EIF5AL1, MIR4691, TIPE1, TMEM109, CATSPER3, LIN7B, KDM3A, ENO1, RELT, CYC1, ANXA2P2, NDUFAF5, DNLZ, C8orf58, GTSE1,
MAPK11, PITX1, NEMP2, TMX1, KIF11, COA4, CDCA2, MIR1304, WASH7P, SUGT1, DZIP3, DCAF13, PSMF1, RECQL, SNORD16, BACC1, ARL2, PGM1, HYLS1, LRRC40, IDH3B, MSANTD3, TMCC3, NDC1, FBXL14,
ID3, UBOX5-AS1, CDKN3, SHLD2, TSTD3P, OAZ2, PTPN11, MZT1, GGCX, BMPR1A, BAG3, UBOX5, PPP2CB, MAGOHB, VMA21, SHPK, MRPL21, KPTN, TEKT4P2, INCENP, GTF3C6, SNHG4, MATK, GAPDH, SNORD45C,
SNX14, VBP1, PGAM1, GADD45GIP1, TMEM67, KCNK7, FBXO43, TIMM10, KIF2C, YBX3, CCNQ, KXD1, CEP55, NUDT2, PHF23, NOL12, POLR1A, G3BP1, ARL2-SNX15, LOC100507424, SLC12A5, VPS37D, LDHA, TUBA1B, FAM199X,
KCMF1, NOL6, DCBLD1, KRR1, BIRC5, HAUS7, ARMC2, PRH1, BUB3, MIR497HG, MRPL35, AHNAK2, TNFRSF10A, CDH4, POFUT4, KCNRG, NAA20, SNORA18, C5orf24, JRK, ZNF280D, TXNDC15, ZNF473, RBBP9, PAFAH1B2,
KIF1C, NRF1, PCGF6, POLD3, CRK, NR1H2, TWF1, EXOSC3, REP15, PWP1, WAPL, RNF220, ATP5MC2, CRNKL1, TLCD5, PRPF31, CRLS1, PEMT, CAVIN4, PYROXD1, DIAPH2, CEP57L1, COMMD6, CHD5, SLC71A3P,
VGF, TPI1, C2CD2, SBF2-AS1, DNMBP-AS1, SENP1, TRIM52-AS1, SNORD18C, NPFF, ACOT2, TAF1L, APLN, CACNA1A, PTBP2, PLGRKT, CTNNAL1, TPM2, LHB, LRRC27, NUP88, ABCC4, MRPL18, PDCD7, AOX1, SMG9,
CIP2A, TMCC1-DT, BOLA3, KCNJ14, MRPL51, APOBEC3B, KCTD15, ADSL, RPP40, DYNLT2, TRMT61A, GAS2L3, LTBP2, CFL1, CAP2, BPNT2, RASGRF2, SYNPO, GUSBP2, NFYC, STX2, TFPI, TMX2, CCDC74A, PSMB6,
CATSPERQ, DNAL1, CCDC18, DVL1, LRFN1, PPP1R16A, HACL2, RRS1, GAS2L1, ANP32CP, KIRREL3, FOCAD, STOML2, PURA, ERRFI1, GRIN3B, UBTF, MIR1178, EID3, FKBP1A, HIKESHI, LARS1, C10orf55, DCAF13P3, IFT122,
BUB1, LAS1L, RPP21, TEX28, MNS1, SPATA1, CAPN5, NDUFV1, GINS1, LOC100268168, TPTE2P5, TYW3, CHCHD3, FAABTP, SACK1D, KCTD17, ACAD9, GPRIN1, CHRAC1, VEPH1, DCTN3, MYH15, SPG21, IPO5, HDAC8,
EEF1A1, PDZD11, NOP56, MLF2, CMSS1, IFT56, ARMCX5-GPRASP2, RPS4X, CLUH, SNRNP70, ZDHHC2, DBIL5P, ARHGEF10, PTPRA, SAE1, PTMS, MT2A, CERS5, FASTKD5, IL11, FAM168A, MDP1, LOC100506014, RPL13P5, DRAP1,
WSB2, XRCC4, PPP6R3, LOC100652897, HTR7P1, SLC25A51, G2E3, BORA, LOC100130950, DPH1, POM121C, MKI67, C11orf68, LOC145783, INCA1, TMEM230, VDAC2, PLAU, PLEKHG5, PAK1, NEXN-AS1, PTTG1IP, SPAG5, LRTOMT, TPX2,
C1QBP, HJURP, ZZEF1, NDRG1, BMAL2, FAM3A, CDC42EP1, BATF3, MIR3656, PLK4, NRAV, ST7L, NEK3, MICALL1, NDUFB2-AS1, LAMTOR1, RPL8, TMEM158, PAFAH1B1, PDCD5, AP5S1, MIR621, PAK4, PRICKLE2, MRPL52,
SYDE1, BCL3, COX7A1, DSTNP2, ATP5F1B, CHRM4, LOC399815, NDST1, MIR324, POLR3G, ZNF335, CDCA4, TP53TG5, ZEB1, MAP3K7, ZNF252P-AS1, PHF12, ZNF45, PRR34, RABGGTB, VCP, FAM50A, LOC100130987, SNORD5, SMU1,
SLC35G1, DOCK1, DEPP1, USP5, POLD1, ATL3, TOMM40, ERCC1, SNORA51, HSPA9, ASAP1, MRPL15, FBXO17, GMFB, CNOT3, ANAPC15, PES1, TBCB, FAM216A, DLG4, CHUK, IPO4, SRXN1, BNIP3L, TRABD2A,
SNORA33, CSNK2A1, CNTROB, FZR1, PRKCA, CDC40, FJX1, SNORD86, MAIP1, FAF1, NACA, PSRC1, TMEM74B, SNIP1, CLN6, SNAPC3, SEC22C, WBP4, HACD3, ZBED8, FKBP1A-SDCBP2, SNORD14D, HDAC3, PFAS, MRPS16,
TMEM218, RPS6, PLCB1, LINC01311, HSF1, PLAC8L1, NFYC-AS1, LOC554249, PFKP, TLCD3A, AP5B1, CLPX, TRMT6, ZNF384, OVCA2, GPRASP3, EEF1D, USP2-AS1, TRIM13, AZIN2, C2CD3, MIR4292, APOBEC3A, NUDCD2, DYNC2H1,
WDR5, MSANTD3-TMEFF1, TEDC1, SNORD100, LTBP4, SNORD46, APMAP, CHMP7, MYPOP, BLTP3B, KIAA0753, ADAM32, ANO6, PRPF8, GNB5, ALG9, PIMREG, USP13, ZNF777, DPY19L4, ZDHHC16, NRGN, SNORD57, SMYD4, UQCC3,
POLR1E, ARL6IP6, CTTN, LOC100506276, NUP107, MIR1292, PNMA2, SIRPA, DYNC1H1, DDX39B, PLBD1, LOC646903, SCMH1, SNORD14C, TNFRSF10A-DT, CHST3, ABCA15P, DOCK3, DAZAP1, PRH1-PRR4, TRDMT1, LAG3, ATP6V1G2-DDX39B, AFAP1L2, DNMBP,
NAT14, PRNP, NDUFB2, TMEM91, DUSP18, DPAGT1, WBP1L, ITPA, NDUFA9, YWHAE, PDE2A, ARRDC3, SPACA9, REPS1, GPRASP2, SNORD35A, SNORD45B, RAET1K, TIPIN, RIN1, DMAC1, PPP5D1P, MECP2, SNAPC5, KAT6B,
CDS2, LTV1, POLE2, GLOD4, SPDYE3, RPS25, LAT2, MCM8, ADGRV1, CIT, FUBP3, ACAT1, ITGB1, NOL7, FOSL1, JPH3, ZNF322, SNORD101, GNRH1, PI4KAP1, ACRV1, RUVBL1, MTERF3, SMC2, GRHPR,
MSANTD2, TAF6, SNORD110, CUL5, TMEM14A

Low expression (602):
TMEM164, ETFA, NT5C, ACSL4, PPP1R15B, ATAD1, ACBD3, KAZALD1, AP1G2, PTEN, TYSND1, ADIPOR1, WAS, PIM2, GOLGA2P5, ARHGEF19, REM2, STAMBP, GPBP1, SMC5-DT, IREB2, WEE2-AS1, JMJD8, NHLH1, CCDC120,
RAB3GAP2, SENP8, PRO0611, USP20, FLOT2, ZNF815P, TP53INP1, CD46, ARF1, GAMT, PRDX2, TAF1A-AS1, SH3BP1, ARIH1, FUCA1, AGAP2-AS1, ZNF22-AS1, RBFOX3, PDXDC1, NMB, USP53, ZC3H11A, SERPINH1, USP9X, KCNMB4,
COX19, MBIP, DICER1-AS1, CD101, TSPAN13, OTUD5, STAG2, RBBP5, LOC100128288, LINC02901, PHF8, C1QTNF9B, SERPINB1, SREK1, WDR90, LOC728613, GORASP2, HIVEP1, FHIP1A, EPB41, MED14, FGF11, SLC67A2, TJP2, SETD6,
SH3BP2, EDC3, EXOC8, STX17, NPR2, SLC25A4, C19orf38, PAOX, CREG1, ZER1, TRIM11, ARL16, MGST2, SAMD10, RIOK3, NMRK1, POLG, WDR83, ITGA9, YIPF2, ZFAND5, DAAM1, MTRNR2L8, TSGA10, TMEM200B,
PTPN18, BPNT1, GRIPAP1, EIF2AK1, WDR24, CYB5R1, FBXO28, TMEM9, NAPSA, FN3K, CLSTN3, TUBA4A, GPR179, ADM2, ACVR1C, TMEM182, FRY, GJD3, GPD1, ZNF185, TMEM192, ALS2CL, PKIB, C1orf74, WDR83OS,
SPTBN5, CCDC125, STXBP2, MPHOSPH8, AGAP2, PCAT6, NOL3, SERPINI1, DEMA1, SETD5, CTPS2, LOC100130093, EGR2, LOC100506674, SLC1A4, CDS1, AGGF1, CEACAM1, PAPSS2, DUSP10, JMJD4, TMEM62, GFPT1, PYROXD2, G3BP2,
S100A4, ZSCAN12P1, ABCA7, NEU1, COX18, CDNF, GAREM2, PLXNA3, DLX2, BIK, KRCC1, KRABD2, COQ4, BTBD8, ZSCAN16, MLYCD, XBP1, SUSD1, STUB1, SNAP47, FUT1, ATG9B, REPS2, LLGL2, KCND1,
PJVK, FGD4, C5, FZD6, PDE4DIP, VILL, SNAI3, KIAA0040, MAP3K1, QNG1, LOC148709, SLC17A5, TCN2, ITGA2B, ACE, NDRG4, GPKOW, ENTPD3, LINC00482, COG2, GGCT, AIFM3, CBLB, VWA1, SDHAP3,
MAN2B1, YOD1, FIP1L1, GLCCI1, ERCC6, SMIM22, SLC44A1, MANBA, ACOT11, PAQR7, NUP133, ZNF22, P4HTM, LOC100507217, CDC42SE1, TESMIN, FHIT, FCGRT, GATAD2B, TRAPPC8, FAM151A, F11R, SUPT7L, BMF, MFSD6,
ATP6AP1L, CORIN, RBM47, COP1, RNF43, NR4A2, DNAAF1, SPATA9, ALG1L2, HOOK2, YTHDC1, TSNAX-DISC1, MYO15B, RNPEP, ARPIN-AP3S2, SMARCA4, RASGRP3, SEL1L3, PELI2, LRRC56, SPATA17, C1orf35, HCG11, MBNL2, MAP7D2,
ZNF41, PIK3R1, ATP6AP2, NFATC4, ICAM1, TMEM102, VPS9D1-AS1, IQANK1, YPEL3, KBTBD2, ALDH2, PSPC1, FAM47E, CPNE1, DNM3, TANK, VAMP5, GPAT2, TAX1BP1, MAPKAPK2, GFOD3P, HMGN2P46, NT5C1B, NEDD9, CTSH,
RCOR3, FBXL12, RNR2, SLC35A2, HUWE1, SESN3, POMT1, LOC400099, ABCB6, GOLGA2, SCAMP2, SH3TC1, SH3BGR, STX6, WHAMM, SEPTIN4, LINC01061, ARHGEF4, ZNF302, DYNLL2, ZNF396, PMEL, COXFA4L2, PDE6B, OVGP1,
TMEM86A, EPRS1, HK1, STAT2, BOLA1, S100A1, LYPLAL1, TMTC2, MSH3, SHC4, C1R, SMARCA5, HLA-DMB, TENT5A, MEF2A, VPS33B, RNF103, RNASEL, PPP1R3D, SRP9, LAMP3, RPAP1, NT5C1B-RDH14, SH2D2A, MRM2,
DHX58, WDR26, MIR3620, SLC37A4, ZNF490, MDM4, STAP2, GDF15, SACK1H, ACYP2, KCNJ13, TTC39C, ETV7, CXorf38, TTC13, RRAGB, PRODH, AMZ1, COPZ2, STON2, MYLK4, RDH14, PFKFB2, BST1, PPM1H,
GARS1, MUC20, SNX10, SULT1A1, EFCAB12, FHDC1, SLC22A5, MAD1L1, TENT5B, RPS6KB1, HYCC2, MYO15A, CERT1, ATF3, SRGAP3, RTKN2, ZNRF2, BAZ2B, SLC25A25, MCL1, STYXL1, LBX2-AS1, ZBTB34, HDAC5, MT-TP,
ANKRD17, GGNBP2, AIMP1, LYRM1, C9orf78, PYCARD, ZBTB43, NT5C3A, LINC01816, FMO4, ARL15, SLC3A2, PHLDA3, BROX, CDIPTOSP, ACOX1, MAOA, MKNK2, SH3YL1, OPLAH, RMC1, TRAF3IP3, S1PR2, PRKAR2A-AS1, SUSD6,
APEX2, PELO, THUMPD3, RASAL1, VAMP8, RNF187, FRK, RPS6KL1, MAGI2, LOC100288152, ANKS1A, JUP, LINC00467, PPP3CA, AVL9, EHBP1, ZNF525, NPEPL1, TSNAX, FAHD2CP, FA2H, UBA1, CNNM4, SFT2D3, AACS,
PCSK6, KLHL7, USP42, AP3S2, ARL8A, TSR2, RBP5, UGP2, MORF4L1, ARHGAP45, SNX13, SURF1, CARMIL1, SET, RRP15, PPM1K, CAPN3, CYBA, GDPD1, ARNT2, FRMD5, C1orf116, KDM5C, CDC42BPG, IGSF8,
PTER, CYP1B1, LYSMD4, FBXW4, UBQLN2, TUBGCP5, PPP1R12B, MMP11, SWSAP1, CTH, SWI5, TPRG1L, LBX2, INO80B-WBP1, SERTAD2, SOX4, MAGED2, TRAPPC13, UBE3A, SPRTN, EGF, PEX11G, ESCO1, SMG7, MAGED1,
HSPA2, TAF5L, SPG11, SDHC, SMC1B, INHBE, ZNF687, PPM1D, CLIC2, DDX3X, ARHGAP30, EHHADH-AS1, NFATC3, GAL3ST4, ARHGEF37, SNAI3-AS1, SMIM15, STS, LOC100507501, CHMP1B, CHAC1, RBAK, PCTP, MELTF, AFTPH,
UNC45A, DISC1, CHD2, BZW2, DEF6, ZNF791, SMIM14, TADA3, NRCAM, PPP1CB, PRMT2IP, CRACD, ABCA5, FLVCR1, BICDL1, TRAF4, ABLIM1, PGPEP1, UBXN4, AFF1, SEPHS2, HR, JMY, KLHL12, ARHGAP18,
RBBP8, SLC15A2, CELSR2, AKAP13, C6orf132, TRUB2, ZNF317, PNKD, PPIG, RASSF5, PPP3R1, ADAP2, KLHL26, LIN54, ACTL10, NSMCE3, ACTRT3, NVL, SUMF2, KIF21B, FSAF1, RAB11FIP1, N4BP2L2, CPT2, TSTD1,
RETREG3, HERC2P9, ZNF24, SLC16A5, GRHL3, SLC12A8, VPS25, LINC00174, CENPBD1P, CDK16, CFB, NAAA, FAM107B, NPC1, RGL3, ARPIN, QPRT, CEBPD, TNPO2, ABCC11, GLG1, STAT4, RAB11FIP4, LRATD2, P4HB,
UTP25, PRSS8, CASK, LYRM9, PLEKHA6, TMEM106B, CDK8, SKAP2, AGMAT, POLR1F, RNF144B, DNAH12, NFE2L2, SLC38A9, C1RL-AS1, ASB7, MRPL55, ADPGK, FAM117B, UBE2D3, UBR2, COCH, INKA2, MYO1D, IARS2,
RINL, POLR2B
